ZNF467 (zinc finger protein 467)
Homo sapiens, ChEA3 tissue library, colon

Content: genes co-expressed with the factor in samples of this tissue

Co-expressed genes (300):
GLT1D1, NFAM1, MYO1F, NCF2, MNDA, FGR, FMNL1, ADAM8, NCF1B, RASGRP4, OSCAR, ZDHHC18, SPI1, RP4-669L17.8, PIK3CD, ARRB2, SIGLEC5, FUT7, ABTB1, CXCR1, ICAM3, ATG16L2, GPSM3, VSIR, HCK,
FPR1, FRAT1, TMEM71, ADGRG3, APBB1IP, S1PR4, TNFRSF10C, CMTM2, HRH2, PPM1M, FGD3, SELL, FOLR3, NFE2, CXCR2, LILRA2, LRRC25, LLNLF-173C4.1, LILRA6, ITGAX, CYTH4, RGS19, ITGAM, LRRK2, GPR27,
AGER, VNN2, SAP25, RNF166, HLA-E, WAS, FAM157A, CDC42SE1, C11orf21, RP11-34P13.15, NCF1C, P2RY13, NOD2, TLR8, CSF3R, RIPOR2, CORO1A, LILRB3, PLCB2, ITGB2, PSTPIP1, MOB3A, STK10, LLNLF-173C4.2, C19orf38,
SLC25A37, RGS14, PREX1, RIN3, R3HDM4, FCGR3A, FES, BIN2, DPEP2, HLA-C, PRAM1, ARHGAP30, CLEC12A, PLEKHO2, ARHGAP9, ALPL, XKR8, ARHGAP45, OLIG1, SIGLEC9, TREML2, SH2D3C, CFP, LILRA1, CPPED1,
JAML, LILRB2, ADGRE5, ARHGAP25, SIPA1, SIRPB1, MMP25, ANKRD13D, THEMIS2, HK3, NCF1, OR52K3P, ALOX5, SLC46A2, RARA, SNN, RP11-229P13.27, LST1, RGS18, ARHGDIB, TSPAN32, S100A9, PILRA, RP11-1094M14.8, GIMAP1-GIMAP5,
LYN, LCP1, LAPTM5, RP11-321E2.5, GCA, XPO6, CLEC4A, ARHGEF1, NLRP1, LPAR2, FAM78A, TMEM121B, ARAP1, VAV1, ADGRE3, GYPC, RASGRP2, FFAR2, EVI2B, FLOT2, RP4-576H24.2, YPEL3, PPP1R18, RP11-206L10.2, PHOSPHO1,
LINGO3, SLC11A1, LSP1, SIRPB2, ROPN1L, C16orf54, NLRC4, HCLS1, GIMAP4, LILRA5, NME8, RASSF2, SOFU1, SELPLG, ITGAL, CLEC12B, PTCRA, TBC1D10C, FYB1, LAT2, CX3CR1, AC018755.18, GMFG, SEMA4D, IQSEC1,
FCN1, PIK3R5, MYO1G, GIMAP7, TRAV8-1, NRGN, PTPN6, TRBV7-9, RAB37, KCNAB2, LRCH4, MBOAT7, RASAL3, TRGC1, PADI4, TRAT1, HAL, CD37, NTNG2, CDKN2D, TREML1, FRAT2, TNFRSF1B, IL17RA, TRAV14DV4,
KLRF1, NATD1, TUBB1, PLPPR2, RAC2, IRF5, PACS1, CD300LB, EVI2A, COTL1, DOK3, RHOG, TGFB1, PRKCB, SH2D1B, CCR3, MEGF9, CCM2, CSF2RB, GAB3, CD300A, GATA1, FCGR1BP, SASH3, MAP3K3,
DENND4B, ABCA7, GZMM, SLC12A9, CD53, RGL2, HLA-B, GLIPR2, AQP9, TRBV4-1, STX11, LTB, SH2B2, TLR5, CLEC7A, PARVG, CD300C, PGLYRP1, CLEC4D, PTPRC, PTAFR, TNFAIP2, NADK, LIMD2, P2RY8,
AGAP2, TRAV12-1, SHKBP1, APOBEC3A, LY6G6F, TRAV8-4, DEF6, C5AR1, CREB5, ARMH1, TRAV21, TNFRSF8, CSK, STAT5B, TRDC, NCF4, TRAF3IP3, MEFV, RASA3, GPR25, CXorf65, CD40LG, MRTFA, TMEM140, LCK,
RNF149, MAL, CBFA2T3, JAK3, LTB4R, AKNA, FCMR, IPCEF1, GP9, HLA-A, S1PR5, BCL6, HVCN1, CSTA, ACAP1, MSL3, PCP2, PPBP, DOK2, OPRL1, MLC1, SSH2, PANX2, TBKBP1, TCF7
